syndromic X-linked intellectual disability
Xenopus tropicalis, Alliance of Genome Resources disease annotations

A syndromic intellectual disability characterized by an X-linked inheritance pattern.

Identifier: DOID:0060309
Synonyms: syndromic X-linked mental retardation
Parent terms: is a syndromic intellectual disability; is a X-Linked Intellectual Developmental Disorders
Child terms with annotated genes: Arts syndrome (4); Borjeson-Forssman-Lehmann syndrome (1); Armfield syndrome (1); Renpenning syndrome (1); syndromic X-linked intellectual disability Lubs type (1); syndromic X-linked intellectual disability 5 (1); MEHMO syndrome (1); syndromic X-linked intellectual disability Snyder type (1); Prieto syndrome (1); syndromic X-linked intellectual disability Hedera type (2); syndromic X-linked intellectual disability Najm type (4); syndromic X-linked intellectual disability Claes-Jensen type (3); syndromic X-linked intellectual disability type 10 (1); syndromic X-linked intellectual disability Turner type (1); syndromic X-linked intellectual disability Siderius type (1); Wilson-Turner syndrome (2); Wieacker-Wolff syndrome (1); corpus callosum agenesis-intellectual disability-coloboma-micrognathia syndrome (1); syndromic X-linked intellectual disability 34 (1); syndromic X-linked intellectual disability Nascimento type (1); syndromic X-linked intellectual disability 14 (1); syndromic X-linked intellectual disability Cabezas type (1); syndromic X-linked intellectual disability 94 (1); syndromic X-linked intellectual disability Raymond type (1); Christianson syndrome (1); syndromic X-linked intellectual disability Shashi type (1); X-linked intellectual disability-psychosis-macroorchidism syndrome (1); female-restricted Wieacker-Wolff syndrome (1); syndromic X-linked intellectual disability Pilorge type (1); syndromic X-linked intellectual developmental disorder Bain type (1); X-linked neurodevelopmental disorder with poor or absent speech and behavioral abnormalities (1); syndromic X-linked intellectual developmental disorder, Snijders Blok type (1); syndromic X-linked mental retardation 35 (1); syndromic X-linked mental retardation Hough type (1); Billuart-type X-linked syndromic intellectual developmental disorder (4); X-linked intellectual disability-hypotonic facies syndrome-1 (1); X-linked intellectual developmental disorder 109 (1); syndromic X-linked intellectual disorder Lujan-Fryns-type (1); X-linked mental retardation Gustavson type (1); Basilicata-Akhtar syndrome (1); Van Esch-O'Driscoll syndrome (1); Paganini-Miozzo syndrome (1); X-linked intellectual developmental disorder 108 (1); Mullegama-Klein-Martinez syndrome (1); female-restricted syndromic X-linked intellectual disability 99 (1); Tonne-Kalscheuer syndrome (1); X-linked intellectual disability-short stature-overweight syndrome (1); Raynaud-Claes syndrome (1); Partington syndrome (1); X-linked Aarskog syndrome (4)
Evidence codes: IEA electronic annotation

Associated genes (11):
- kdm7a (lysine (K)-specific demethylase 7A): implicated via orthology, IEA based on jmjd-1.2 (Cel)
- cask (calcium/calmodulin-dependent serine protein kinase (MAGUK family)): implicated via orthology, IEA based on CASK (Dme)
- taf1 (TATA-box binding protein associated factor 1): implicated via orthology, IEA based on TAF1 (Hsa)
- arx (aristaless related homeobox): implicated via orthology, IEA based on Arx (Mmu)
- phf2 (PHD finger protein 2): implicated via orthology, IEA based on jmjd-1.2 (Cel)
- zfx (zinc finger protein X-linked): implicated via orthology, IEA based on ZFX (Hsa)
- huwe1 (HECT, UBA and WWE domain containing E3 ubiquitin protein ligase 1): implicated via orthology, IEA based on eel-1 (Cel)
- nkap (NFKB activating protein): implicated via orthology, IEA based on NKAP (Hsa)
- phf8 (PHD finger protein 8): implicated via orthology, IEA based on jmjd-1.2 (Cel)
- rab39b (RAB39B, member RAS oncogene family): implicated via orthology, IEA based on Rab39b (Mmu)
- atp6ap2 (ATPase, H+ transporting, lysosomal accessory protein 2): implicated via orthology, IEA based on ATP6AP2 (Dme)

Further genes annotated to more specific terms (56):
wnk3 ap1s2 phf6 stag2 hsd17b10 cnksr2 arhgap26 cul4b ddx3x atrx zc4h2 prpsap2 csnk1e eif2s3 fgd1 hs6st2 thoc2 mecp2 hdac8 hnrnph1 rbmx fam50a kdm5c slc9a7 glra2
fgd4 rlim upf3b slc9a6 las1l ophn1 clcn4 prpsap1 igbp1 gria3 kdm5a arhgap10 msl3 pqbp1 sms pola1 usp9x fgd6 aff2 med12 pitx2 zdhhc9 prps1 fgd3 ube2a
kdm5b iqsec2 rpl10 nono csnk1d arhgap42
